Organism: Homo sapiens
Source: Harmonizome
curated annotations of genes with molecular functions

FA2H, FAAH2, NAAA (fatty acid amide hydrolase activity; Catalysis of the hydrolysis of a fatty acid amide to yield a fatty acid. (Gene Ontology, GO_0017064))
SLC13A3 (high-affinity sodium:dicarboxylate symporter activity; Catalysis of the transfer of a solute or solutes from one side of a membrane to the other according to the reaction: dicarboxylate(out) + Na+(out) = dicarboxylate(in) + Na+(in). In high-affinity transport the transporter is able to bind the solute even if it is only present at very low concentrations. (Gene Ontology, GO_0015362))
DMGDH (dimethylglycine dehydrogenase activity; Catalysis of the reaction: N,N-dimethylglycine + electron-transfer flavoprotein + H2O = sarcosine + formaldehyde + reduced electron-transfer flavoprotein. (Gene Ontology, GO_0047865))
SLC25A47, SLC33A1 (acetyl-CoA transmembrane transporter activity)
EHMT2 (histone H3K56 methyltransferase activity)
KCNT2 (chloride-activated potassium channel activity)
SLC25A4, SLC25A5, SLC29A1, SLC29A2, SLC43A3 (adenine transmembrane transporter activity; Catalysis of the transfer of adenine, 6-aminopurine, from one side of a membrane to the other. (Gene Ontology, GO_0015207))
EHMT1, EHMT2, EZH1, EZH2, JARID2, NSD3 (histone H3K27 methyltransferase activity)
EMG1 (rRNA (pseudouridine) methyltransferase activity; Catalysis of the transfer of a methyl group from S-adenosyl-L-methionine to a pseudouridine residue in an rRNA molecule. (Gene Ontology, GO_0070037))
SLC29A1, SLC29A2, SLC29A3, SLC43A3 (guanine transmembrane transporter activity)
KAT7 (histone H3K23 acetyltransferase activity)
QKI (internal N(7)-methylguanine-containing RNA reader activity)
CARM1, METTL23 (histone H3R17 methyltransferase activity)
GABBR1, GABBR2, GPR156 (G protein-coupled GABA receptor activity)
CREBBP, EP300 (histone H3K18 acetyltransferase activity)
HSD17B10 (ursodeoxycholate 7-beta-dehydrogenase (NAD+) activity)
CREBBP, EP300 (histone H3K27 acetyltransferase activity)
NT5E (thymidylate 5'-phosphatase activity)
RLIG1 (RNA ligase (ATP) activity; Catalysis of the reaction: ATP + ribonucleotide(n) + ribonucleotide(m) = AMP + diphosphate + ribonucleotide(n+m). (Gene Ontology, GO_0003972))
SLC11A2, SLC25A28, SLC25A37, SLC40A1 (ferrous iron transmembrane transporter activity; Catalysis of the transfer of ferrous iron (Fe(II) or Fe2+) ions from one side of a membrane to the other. (Gene Ontology, GO_0015093))
HEMK2 (histone H4K12 methyltransferase activity)
APP, CALCR, CALCRL, RAMP1, RAMP2 (calcitonin family binding; Interacting selectively and non-covalently with any member of the calcitonin family (e.g. adrenomedullin, adrenomedullin 2 (intermedin), amylin, calcitonin and calcitonin gene-related peptides (CGRPs)). (Gene Ontology, GO_0097644))
SUGCT (succinate-hydroxymethylglutarate CoA-transferase activity; Catalysis of the reaction: (S)-3-hydroxy-3-methylglutarate + succinyl-CoA = 3-hydroxy-3-methyl-glutaryl-CoA + succinate. (Gene Ontology, GO_0047369))
JMJD6 (histone H3R2 demethylase activity)
CRYL1 (L-gulonate 3-dehydrogenase activity; Catalysis of the reaction: L-gulonate + NAD(+) = 3-dehydro-L-gulonate + H(+) + NADH. (Gene Ontology, GO_0050104))
CPT1A, CPT1B, CPT1C, CPT2 (carnitine O-palmitoyltransferase activity; Catalysis of the reaction: palmitoyl-CoA + L-carnitine = CoA + L-palmitoylcarnitine. (Gene Ontology, GO_0004095))
ALDH1A1 (3-deoxyglucosone dehydrogenase activity)
SLC43A2 (methionine transmembrane transporter activity; Catalysis of the transfer of methionine from one side of a membrane to the other. (Gene Ontology, GO_0043865))
OSTC, RPN1, RPN2, STT3A, STT3B (oligosaccharyl transferase activity; Catalysis of the transfer of a oligosaccharyl group to an acceptor molecule, typically another carbohydrate or a lipid. (Gene Ontology, GO_0004576))
HIBADH (3-hydroxyisobutyrate dehydrogenase activity; Catalysis of the reaction: 3-hydroxy-2-methylpropanoate + NAD+ = 2-methyl-3-oxopropanoate + NADH + H+. (Gene Ontology, GO_0008442))

Collection: GO Molecular Function Annotations 2025
